Organism: Homo sapiens
Source: DisGeNET, all sources
Class: Disease or Syndrome

Score 0.3 or more (2):
PLOD2, FKBP10

Score below 0.1, mostly text-mined (4):
- COL1A1 (collagen type I alpha 1 chain)
- VDR (vitamin D receptor)
- MIR29B1 (microRNA 29b-1)
- MIR29B2 (microRNA 29b-2)

Disease: Bruck syndrome
UMLS: C0432253
